GO term: reticulophagy
Species: Canis lupus familiaris
Database: Gene Ontology annotations
Description: The selective autohagy process in which parts of the endoplasmic reticulum are loaded into autophagosomes, delivered to the vacuole, and degraded in response to changing cellular conditions.
Identifier: GO:0061709
Synonyms: autophagy of the endoplasmic reticulum; autophagy of the ER; endoplasmic reticulum autophagy; ER autophagy; ER-phagy
Parent terms: is a macroautophagy
Aspect: biological process
Evidence codes: IBA biological aspect of ancestor; IEA electronic annotation

Genes annotated directly (2):
- UFM1 (ubiquitin fold modifier 1): involved in, IBA
- RETREG2 (reticulophagy regulator family member 2): involved in, IBA

Genes annotated directly: involved in, IBA; IEA (11):
ATG2A, ATG2B, ATG9B, BNIP3, RB1CC1, SNX7, TEX264, UFC1, ULK1, ULK2, ULK3

Genes annotated directly: involved in, IEA (7):
- ATG9A (autophagy related 9A)
- DDRGK1 (DDRGK domain containing 1)
- GABARAP (GABA type A receptor-associated protein)
- RETREG3 (reticulophagy regulator family member 3)
- SNX30 (sorting nexin family member 30)
- UBA5 (ubiquitin like modifier activating enzyme 5)
- UBAC2 (UBA domain containing 2)
